Organism: Homo sapiens
Source: Human Phenotype Ontology gene annotations

Genes with this phenotype in their diseases (1):
- WDR19 (WD repeat domain 19): nephronophthisis 13 (OMIM:614377, 1/1)

Phenotype: Multilamellation of medullary peritubular capillary basement membranes
Duplicated basement membranes of the peritubular capillaries located in the medulla of the kidney and arranged in multiple concentric layers.
Identifier: HP:0033867
Synonyms: Multilamellation of basement membranes within medullary peritubular capillaries
Parent terms: is a Abnormal medullary peritubular capillary morphology
